Organism: Homo sapiens
Source: Probes & Drugs

Targets (4):
- CD274 (CD274 molecule): biochemical pActivity 7.06
- ESR1 (estrogen receptor 1): cellular pActivity 5.21
- ESR2 (estrogen receptor 2): cellular pActivity 5.74
- PDCD1 (programmed cell death 1): biochemical pActivity 7.77

Compound: Bis(4-hydroxyphenyl)ethane
